Gene set: striated muscle cell differentiation
Species: Danio rerio
Database: FishEnrichr library Phenotype GeneRIF Predicted zscore
Set type: genes predicted for the term from their co-expression with genes already linked to it

Genes (86):
fgfr2, dcaf7, dla, meis1b, mdka, lama5, fzd7a, gpc4, prdm12b, smo, pou3f2b, dld, dusp6, rps19, smad1, gsk3ba, wls, tfap2a, alcama, meox1, myh10, cmlc1, nkx6-2, jam3b, gata5,
sox2, cxcl12b, igf2bp1, znf503, rab11a, epha4a, ewsr1a, ephb4a, fgf3, smyd1b, gbx2, boc, vclb, myo18ab, naca, hoxd4a, zeb1b, slit3, sulf1, fzd2, arf1, her8a, pitx3, akt2, sec31a,
lamb1a, isl2a, dtnba, yap1, cdon, cdh2, pcdh18b, fbn3, ajuba, foxc1a, cemip2, nr2f2, ptch2, six3b, neurog1, dbx1b, col18a1a, rock2a, ybx1, id1, meis3, rpl36, otpb, col4a5, col4a6,
cdkn1ca, sox11a, wnt5b, amotl2a, mef2ca, frem1b, tbx20, lfng, notch3, plod1a, flncb
